# MEPAN syndrome

Organism: Homo sapiens
Source: Orphanet rare diseases and associated genes

A rare genetic neurological disorder characterized by childhood-onset dystonia with distinctive MRI changes in the basal ganglia, and optic atrophy developing either immediately or within a few years after the appearance of dystonia. Additional symptoms include chorea and other movement disorders, dysarthria, or nystagmus, among others. Motor disability progresses gradually, while cognitive function is relatively spared.

Associated genes (1):
- MECR (mitochondrial trans-2-enoyl-CoA reductase): disease-causing germline mutation(s), PMID:27817865

Identifier: ORPHA:508093
Parent terms: is a Lipoic acid biosynthesis defect; is a Neurometabolic disease; is a Genetic neurodegenerative disease; is a Persistent combined dystonia; is a Syndromic hereditary optic neuropathy; is a Rare neurodegenerative disease
